Organism: Homo sapiens
Source: ChEA3 tissue library, retina
Content: genes co-expressed with the factor in samples of this tissue

Co-expressed genes (300):
SPDYE16, HCAR1, SNX18P3, RP11-381O7.3, WT1, ZNF114, MTO1, HERC2P4, ZNF26, ALOX12P2, TAF8, HLA-L, RP11-98J23.1, CYB5R5, ASB18, DNM1P51, PTGES3L, OR2A9P, CFLAR, REDIC1, KLKP1, AC008132.13, TMEM154, IYD, TCF23,
CCDC200, TFPI, SACK1F, KCTD9P5, CCDC83, TPM3P9, CHP2, LILRA1, NPAP1, LINC00680, MAS1, MPV17L, RBM28, ZNF442, GOLGA2P5, ADGRD2, F2RL3, HINFP, CSF2RA, CFAP144P1, ZSCAN5A, ZNF850, GABPB2, RP11-52B19.10, GTF2IP20,
RP11-849H4.2, SH2D6, ZNF70, CMC2, NKAPP1, CTD-2311M21.2, WHAMMP3, CCDC125, APOL6, SZT2, GK5, POC1B, ZNF347, SNX20, ZNF813, AQP7, BRDT, AC007875.2, CCDC30, FOXL2NB, NEDD4, INSL4, TCEANC2, KCNV1, SRD5A1,
GPR82, C5AR2, SH2D3A, PNLIPRP1, MUC12, GTF2IP13, HNRNPA1P3, ZNF562, IZUMO1, RP13-726E6.2, TMEM106A, ZNF426, HOXB13, ZKSCAN3, NBPF9, SIGLEC8, HSPBAP1, ZNF383, AC004076.7, CYP4A11, PRDM7, FCAR, CFAP107, ZNF233, TLR10,
RDH16, FGD2, SLC22A2, LRRK1, AC008072.1, SFT2D2, SMIM31, RP11-247I13.6, ATXN3, TMEM236, RAD51D, NXNL2, RP4-775C13.2, ZNF556, VNN1, ASCC1, SLC35A3, SFTPB, C13orf42, CDH26, SSX5, ZNF19, INO80C, KLF8, CRACR2A,
HELB, C15orf40, SPN, ZNF716, CYP2B6, LILRB4, CCL28, ACSF3, CLNK, SPDYE11, FCRL3, SYTL1, MTRFR, PCSK5, DELEC1, SMIM12, RP11-574E24.3, SDR42E1, MYORG, RP11-169L17.3, LIN28A, AKR1B15, CD38, CHST6, ERVW-1,
DIPK2B, RP11-153I24.5, CASP10, CYB5R4, NOS2P3, RP11-93M12.1, IL1RAP, SLC35D4, PATE2, CARINH, HRG, BLOC1S6, SLC22A25, TMC3, STK3, SOD2, KCNMB1, XXBAC-BPG299F13.16, RP11-508N22.9, MIPOL1, CLEC17A, C12orf76, GAPT, RP11-144M17.1, TRIM53AP,
RHEX, RP11-72K17.2, INKA2, GADL1, RP11-294O2.1, ADGRF1, TG, CAPN11, CEP43, GPR141, SPDYE10, PEX26, ZNF773, GYG2P1, KLRD1, CD1C, TMPRSS2, TLL2, C12orf60, C1orf87, MTCO1P46, MTCO3P9, IQCF3, ZNF429, METTL8,
OR4K15, RASEF, SIDT1, RP4-809F18.1, TREML1, RP11-286N22.8, IDO2, SLC35E3, OR7D2, MTND4LP30, MYOM3, HHLA1, EFCAB12, CD300E, RP11-557C9.1, WTIP, DNAJC10, SCIMP, TMEM45A, SPDYE3, RPS27P18, HTR3B, MTND6P25, LHFPL5, CYP3A5,
ACSM2A, GP2, FBXO24, ZNF585B, ADAM32, CA5A, ZNF101, ZNF480, NLRP8, FAM197Y3, IGHV3-41, AADACL3, HLA-DQA1, KIAA1328, TTC34, KIR3DL1, SDR9C7, RP11-646I6.3, NSUN4, FRK, SLC52A1, RP11-566K19.12, TPTEP1, GABRP, IGFL2,
RPS6KA5, ZNF814, ZBP1, PPHLN1, SLC25A45, KYNU, RP11-536C10.3, TESPA1, FBXO15, DHRS2, FCGR2B, RP11-226E21.4, SPATA6L, ZNF225, RP11-313I2.10, ZNF788P, OR7E94P, TAAR5, OR1D2, IGFL4, FAM228B, IGFN1, BX004987.1, MORC4, OR4A14P,
PXMP4, HAO1, EFCAB3, ASTN2, C5orf22, SPINK9, C8orf34, EFCAB5, FBXL2, POTEB, ADGRE2, PCSK7, TPCN2, CCDC169, TMC2, NR6A1, RP11-749H20.3, APOL4, GUCY1B2, TMPRSS12, CYP8B1, AC073065.3, PLEKHS1, CASP8, MORN3

Transcription factor: ZNF674 (zinc finger protein 674)
